PMC4392874-13075 2015 590 MOESM3 ESM.xlsx-Up-regulated DE genes-Gene Symbol
Homo sapiens, Enrichr library Rummagene signatures

Study: PMC4392874
Set type: gene sets mined from supplementary tables of open-access papers
Resource: https://rummagene.com/

Labelled up (813):
ZFYVE16, GFI1B, BRWD1, ILF3, ZNF23, LENG8, AGTRAP, UHMK1, GPATCH8, PSG1, ANKRD37, TTC7B, ANKRD13D, PSME4, MICAL3, CD3D, LONRF1, ELOA, USP6, FAF2, MINK1, GGNBP2, CUL4A, ARL5B, SYNJ2,
FRMD3, KDM7A, EIF4G3, BUB3, HNRNPCL4, MAP3K20, SPOCD1, CWC27, EPHA4, ZNF202, SIN3B, BIRC8, LZIC, TNS1, MMP8, HIPK1, SOWAHC, GUCY1B1, CLEC12A, TRABD, PITPNC1, RALBP1, USO1, WDR27, LSM4,
SYK, CREBZF, ATG16L1, LNPEP, RAB3D, HNRNPC, RNPC3, YTHDC1, CEACAM1, CDC42EP4, NAGA, CAPRIN1, TOX4, PDLIM5, ZNF280B, VAPA, DHTKD1, TRIM58, ZBED6, ACVR2A, KIR2DL4, CTTN, SCML4, NOLC1, THRAP3,
ETV3, TRIP11, PTGS2, MYO1G, KDELR2, NUCKS1, LILRB5, ANKHD1, HSP90AB3P, SPTLC2, OPA1, PDXDC2P, ZNF728, SIGLEC11, ATG7, KIR3DL2, PRDM15, EPPK1, SUPT16H, ITGB2, MAP4K4, KIR2DP1, XIAP, KNOP1, RABL6,
ZC3H12C, FHL1, P2RY12, CNST, PRKCB, RHOB, RAB2B, RIOX2, RNF213, PIGY, PEAR1, NUDCD1, DLG5, INSR, CEACAM7, VHL, SRSF8, SUMF1, BOD1L1, IVNS1ABP, NGDN, NT5C2, PPP2R2D, SMDT1, KIR2DL5A,
ATXN1, PTPRC, RNF166, H2AC4, DENND4C, ATP6V1H, GANAB, ITGB5, PER1, ZNF428, KIF2A, CYCS, RBL2, LRRC8A, ARHGEF10, GNB1, ZNF595, AHNAK, ROCK1, THBS1, LARP7, LILRA1, PIP4K2A, FAM3C, CNPY3,
TTC9, KDM6B, GDPD1, BRD7, PGA3, CSNK2B, EDEM3, CTSB, PFKFB4, RBM12B, CEP78, PSG7, WLS, METTL21A, RGCC, B3GNT7, ARRB1, KIR2DL5B, GDAP1, CMTM2, RBP7, SRGAP2, BLVRA, CEP104, FADS1,
GIMAP6, DMXL2, RPUSD3, WDR26, QKI, FAXDC2, AP2B1, AGPAT4, NAP1L4, APOL6, SLC39A6, BICD2, IQSEC1, CNOT6L, BRD2, PHLDB3, NEMF, ARL11, KIR3DL3, PSG4, KRT72, SNURF, NDUFS1, PGA5, SIRAL2,
KIFC2, TASOR2, TOMM40L, AIF1, CD96, RBAK, PAQR8, MS4A6A, WDR91, DIDO1, HSP90AB1, SFPQ, TBCB, DNAJC1, KIR3DL1, NRROS, VMP1, RALGAPA1, OCLN, ANAPC7, PPP2R2A, NPC1, PCM1, BCL11B, RALGPS2,
TMEM45B, ATP23, RPP30, MAVS, SRPRA, HOMER3, EPRS1, ALKBH8, TMEM88, ZFAND6, ZFC3H1, RPS27, PALM2AKAP2, ANGEL2, TLE1, TRAT1, RUBCNL, ZNF718, PRICKLE1, PAK1, CHD4, KIR2DL1, DYNC1H1, ATP8B2, PAN3,
METAP1D, KLHDC10, CAPN3, FAM13A, CD7, MAP4, MEGF9, PGK1, HIP1, PGA4, KCTD15, HNRNPA2B1, TMED5, MMD, RAB30, PPFIA1, BRD4, RBM43, STAMBPL1, ELF1, SP100, RGS16, MICAL2, PTPRA, SULT1A1,
FRMD4B, CD44, TFB1M, TMEM40, ZNF484, ACBD5, SH3BP2, PRAM1, RBM11, MTMR6, RAB39B, GDF11, OGT, ODF2L, ARMCX3, CEP41, USP46, ATF7IP, MED23, MARCKS, COX18, RGS1, COPRS, RRP15, PAOX,
MTRFR, ZBTB18, OCIAD2, TCAIM, PBX4, PDXDC1, UTP25, MYDGF, ARL13B, NFKBID, METTL2A, FKBP15, KDM4B, ZNF268, VGLL4, CEACAM6, ENPP4, SERPINB6, USP15, SOCS1, ZNF490, WNK1, UBE2G2, USP45, ZNF146,
KIR3DP1, ZNF467, CPPED1, SMAD5, PSG3, DYNLT2B, SLAIN2, PSG6, MSTO1, CYB5D1, DNAJB4, RBM14, YPEL2, SLC2A3, ARID5B, ANKDD1A, EML4, MS4A6E, PDCD5, PRKAG2, KRABD5, MRPS12, AP3D1, ZDBF2, CD24,
LMNA, NSG1, B4GALT1, MED17, NSUN6, EID2B, UBASH3B, CSTF3, KIAA0930, TP53INP2, RASSF4, TTI1, IFNAR1, PTBP2, CDK9, SPIRE1, JAK2, SIK3, CCSER2, RRAS2, AHRR, METTL2B, UBN1, FXR1, MEF2A,
ARAP2, SZRD1, PLK3, APPL1, TBL1Y, CD93, ZBTB21, TAMALIN, PRORP, ZCCHC7, SFMBT1, ETS1, ATP13A3, WDR36, FUT4, VPS35, NOP56, MAP9, LRCH3, MPHOSPH8, RBBP4, KIR2DS2, TAMM41, JMJD6, LILRB2,
HBE1, RHBDD2, SIGLEC16, MRPL21, PIK3CA, HAUS1, GCNT2, ABHD2, RAB11FIP1, RAB27B, SULT1A4, CLIP1, NR1D2, TBL1X, KIDINS220, PHACTR2, MTMR1, AP3B1, MICU3, CACNA1I, CALHM2, QSOX1, ANXA2, CCAR1, EID2,
ZCCHC24, DHX36, CFAP70, EIF4E3, NOC2L, DOT1L, STT3B, SLC26A6, SYNCRIP, XRCC6, SRRM2, ANAPC5, HBA1, CLEC7A, PIP4K2B, CDC37L1, TBC1D1, HBG2, PDCD6, LRRFIP1, H2AC8, KIR3DS1, IMMP1L, RRN3P2, KIR2DL3,
LILRB1, HMGXB3, SPX, SIGLEC10, FBRSL1, SHROOM1, UAP1L1, TMEM168, YY1AP1, WSB1, SRSF10, SLC44A1, HAVCR2, PAG1, SEC24D, ANKHD1-EIF4EBP3, LILRA6, MNDA, COL1A1, LDLRAD4, BTG3, RBM17, DENND1B, GON4L, ATG2B,
ZNF117, PLEKHG2, PECAM1, PTPRE, HACD2, TEX30, LSM14B, U2SURP, RCHY1, JMY, TRAF3IP3, PHC3, ZBTB38, RBL1, MIDEAS, KLHL36, PAK2, CD59, SH3BGRL2, TOM1L2, SLFN5, PRKACB, ATXN7L3B, PCSK7, HEATR5A,
NDUFA11, CMTM7, BOLA3, PTBP3, EPSTI1, ZNF655, SLAMF7, UBXN4, RBM4, SERPINB1, GCLM, RABGAP1L, BRWD3, DNASE1, CDKN1C, PSG8, ZNF148, MRPS10, RBM3, FBXL20, ZC3H15, AP5S1, LDAF1, SHTN1, KCNE3,
ATP2B1, KCTD12, RTKN2, PRKRA, WASF2, IQGAP1, ANXA2P2, KIR2DS4, SLC25A37, DYRK2, ZNF880, GTF2F1, AFDN, RDH13, PTP4A2, EIF5A2, AKAP10, SULT1A2, OLIG1, PXK, SLCO3A1, RSBN1L, URGCP, SLC25A23, MSRB3,
NAPRT, SULT1A3, IGF1R, TC2N, SORT1, RSKR, ZNF207, LGALSL, ARRDC3, USP32, RPRD1B, EP400, PBX2, MRPS16, RBM14-RBM4, OTUD4, SMIM11, KIFBP, PGPEP1, LPIN1, UBN2, HOOK1, CFAP68, PHLDB2, GRHL1,
HBG1, ITPRIPL2, ZCCHC2, GLG1, RAPGEF6, TAGAP, ZNF652, ARID4A, GNAQ, CYP51A1, MTX3, RRN3, KIR2DS3, NEK1, CREM, THEM4, ARMCX4, CHST13, SELENOI, N4BP2L2, HABP4, HMGB1, SAP30L, ZNF90, PYHIN1,
TCAF1, DOCK8, CALD1, NAA38, HBB, CALML4, RBM48, ACER3, CD55, NFIC, ERAP1, ZG16B, HEATR1, HNRNPR, BBIP1, KIR2DS1, HIVEP2, GJB6, SPTSSA, CFLAR, REPS1, TGOLN2, NCLN, CWC25, VEGFA,
PDE3B, GPR27, SSBP1, LGR6, SON, PRPF6, UBR3, ABTB3, EIF3B, NLRP12, TPR, ACTR2, MGST1, TRMT6, ZNF24, LILRA3, MED13L, IL15, GLS, ZNF708, FGFR1OP2, NPL, TBC1D32, POGK, GPRIN3,
CREBRF, SPATS2, ZBTB10, THAP11, BLTP2, MOB1A, HNRNPUL2, MAPK1, CD300LF, PATJ, GRAMD2B, SLC2A14, CYLD, TDG, RAB3IP, RNASEH2B, ABRAXAS1, MRPS5, ZEB1, DUSP10, LILRA4, RBMS1, RTCA, PRF1, SLC11A1,
TSTD1, TCF4, SNRNP200, RSBN1, SEC14L1, BCL2L11, TMCC1, NID1, LST1, EIF4G1, TYMS, ATG16L2, SBF2, ACKR3, CHAF1A, CBL, PTEN, PSG9, LDLRAD3, ZSWIM7, PDE5A, FOXO3, DYNC1LI2, RRM1, NOG,
DNAJC27, NUCB2, VPS50, CAPZA1, GPATCH2L, PTGDS, SPN, RELCH, PDK1, MMP28, MXD1, HNRNPCL2, ZNF716, TMEM97, SYTL2, PTGS1, HSP90B1, WDFY4, PLA2G12A, ELL2, ZNF777, SYTL3, ASCL2, ZNF732, POLR1F,
SMARCA2, ACSL3, MIEF1, FITM2, PLEK, PLXNC1, GM2A, HBA2, SCAMP1, TUBGCP4, GOLGB1, GPANK1, SRSF3, OAS3, TUT7, GK5, SNRPN, SECISBP2L, CEP152, HNRNPCL1, MALSU1, SPECC1, CEACAM5, POLR1H, CHPT1,
EFHD2, ARHGAP8, HIPK2, PMEPA1, CELF2, R3HDM4, PLCXD2, AGFG2, SUSD3, NCAM1, DOCK4, PPBP, SMARCAD1, ZNF726, THOC2, PSPC1, KIR2DL2, ARGLU1, TRIM11, WASF3, CLEC4F, HSP90B2P, HBD, FAAP100, TREML1,
ING5, ADAM17, SFSWAP, CSNK1G1, JAM3, IBA57, LILRA2, TIFA, GRB2, AK9, PCBP2, FARSB, LUZP1, TNFRSF4, NUP35, ZNF641, RRAS, TFDP2, RPS15A, TOP1, IGF2R, HVCN1, NEDD1, HNRNPLL, HSPH1,
RAD21, SLC16A6, TNFSF8, PPP1CB, LACC1, KIF3A, UROD, SYNJ1, KIR2DS5, DGKE, PRDX2, FAM43A, RSPRY1
